GO term: lumenal side of membrane
Species: Homo sapiens
Database: Gene Ontology annotations
Description: The leaflet of an organelle membrane that faces the lumen, including any protein embedded in, attached to, or peripherally associated with it.
Identifier: GO:0098576
Parent terms: is a side of membrane
Child terms with annotated genes: lumenal side of endoplasmic reticulum membrane (36); lumenal side of lysosomal membrane (2); matrix side of mitochondrial inner membrane (8)
Aspect: cellular component
Evidence codes: IEA electronic annotation

Genes annotated directly (2):
- KCNQ1 (potassium voltage-gated channel subfamily Q member 1): located in, IEA
- AQP2 (aquaporin 2): located in, IEA

Further genes annotated to more specific terms (46):
DNAJC19, TAPBP, HLA-H, HLA-DQA1, ALG3, HLA-DRB4, CALR, HLA-DRB3, PKD2, HLA-B, ALG10B, HLA-F, HLA-E, HLA-G, HLA-A, AMBP, UGT8, ALG9, HLA-DQA2, HLA-DPB1, NDUFAF5, SPPL3, ALG6, COA8, HM13,
NOA1, SPPL2B, DMD, CTSA, HLA-DPA1, ALG12, CANX, CD74, HLA-DRA, HLA-DQB1, BCAP31, HLA-DRB1, SPPL2C, BDH1, PAM16, HLA-C, SPPL2A, HLA-DQB2, HSPA8, ALG8, HLA-DRB5
